Gene list: Positive Regulation of Epidermis Development (GO:0045684)
Species: Homo sapiens
Database: Enrichr library GO Biological Process 2026
Set type: genes annotated to a Gene Ontology biological process
Resource: http://www.geneontology.org/

Genes (11):
KRT2, DSG1, SFRP4, TMEM79, SULT2B1, SFN, KRT10, KDF1, IL20, ELAPOR2, BMP4
